# congenital stationary night blindness autosomal dominant 2

Organism: Xenopus tropicalis
Source: Alliance of Genome Resources disease annotations
Evidence codes: IEA electronic annotation

A congenital stationary night blindness characterized by autosomal dominant inheritance that has material basis in heterozygous mutation in the PDE6B gene on chromosome 4p16.

Associated genes (1):
- pde6b (phosphodiesterase 6B): implicated via orthology, IEA based on PDE6B (Hsa), Pde6b (Mmu)

Identifier: DOID:0110863
Synonyms: congenital stationary night blindness, Rambusch type; CSNBAD2
Parent terms: is a congenital stationary night blindness; is a autosomal dominant disease
